# Noonan syndrome 14

Organism: Homo sapiens
Source: GenCC gene-disease validity submissions

Genes (1):
- SPRED2 (sprouty related EVH1 domain containing 2): moderate (autosomal recessive, Ambry Genetics); strong (autosomal recessive, Labcorp Genetics (formerly Invitae)) PMID:34626534 PMID:36608738; strong (autosomal recessive, PanelApp Australia) PMID:34626534; strong (autosomal recessive, G2P) PMID:34626534 PMID:36608738

Identifier: MONDO:0030679
